# gamma-tubulin ring complex

Organism: Macaca mulatta
Source: Gene Ontology annotations
Aspect: cellular component
Evidence codes: IBA biological aspect of ancestor; IEA electronic annotation

A complex of gamma tubulin and associated proteins thought to be formed by multimerization of gamma-tubulin small complexes. An example of this structure is found in Schizosaccharomyces pombe.

Genes annotated directly (6):
- CDK5RAP2 (CDK5 regulatory subunit associated protein 2): colocalizes with, IEA
- MZT1 (mitotic spindle organizing protein 1): part of, IBA; IEA
- NME7 (NME/NM23 family member 7): part of, IEA
- TUBG2 (tubulin gamma 2): part of, IBA
- TUBGCP5 (tubulin gamma complex component 5): part of, IEA
- TUBGCP6 (tubulin gamma complex component 6): part of, IEA

Identifier: GO:0000931
Synonyms: gamma-TuRC
Parent terms: is a gamma-tubulin complex
